# thyroid-stimulating hormone signaling pathway

Organism: Homo sapiens
Source: Gene Ontology annotations
Aspect: biological process
Evidence codes: IEA electronic annotation; IMP mutant phenotype; TAS traceable author statement

A G protein-coupled receptor signaling pathway initiated by thyroid-stimulating hormone (thyrotropin) binding to its receptor on the surface of a target cell, and ending with the regulation of a downstream cellular process, e.g. transcription.

Genes annotated directly (2):
- PAX8 (paired box 8): involved in, IEA
- TSHR (thyroid stimulating hormone receptor): involved in, IMP PMID:11847099; TAS

Identifier: GO:0038194
Synonyms: thyrotropin signaling pathway; TSH signaling pathway
Parent terms: is a G protein-coupled receptor signaling pathway
